# SV2A

Organism: Homo sapiens
Source: Harmonizome dataset Pathway Commons Protein-Protein Interactions
Set type: interacting protein
Association: protein-protein associations from low-throughput or high-throughput protein-protein interaction data
Measurement: association by data aggregation

synaptic vesicle glycoprotein 2A.  (NCBI Entrez Gene Database, 9900)

Genes (308):
CSE1L, ADRB2, BCAP31, LYPLAL1, XRCC5, TRIM28, EEF1B2, RPL22, ASPH, HSPA6, FAM186B, ERLIN2, HADHB, RPLP1, TUBB4A, PHB1, AURKB, RAB21, UQCRC1, KPNA2, SSR1, SYNJ2BP, HSP90AA1, PHB2, SYNGR1,
TOMM70, HNRNPD, BSG, DNAJA2, POLDIP2, EMD, CDIPT, UFL1, PPP2R1A, ETS1, RAB6A, HSD17B12, CHCHD3, IMMT, ARCN1, ATXN1, CEPT1, TM9SF2, YWHAB, ABHD12, CCT5, RPS4X, PCBP1, TUBB, DNAJC7,
TECR, SMC4, RPL27, CCDC124, RANBP1, AUP1, PNKD, SLC25A10, STIP1, ATP5F1C, C3, SERBP1, BAG2, RPL5, M6PR, SLC3A2, TNPO2, MTA2, LMAN2, VIM, GTF3C3, C1QBP, TUBB6, RPLP2, ALG1,
SSR4, XPOT, SRPRB, SLC16A1, YWHAZ, SDF4, PGRMC1, RPN2, ECPAS, SLC25A3, CHP1, IMPDH2, PGRMC2, RANBP9, PCBP2, PPP2R1B, IRS4, TARS2, RFT1, TMED10, ATP5F1D, ATP1B3, COXFA4, PPP6C, ELOC,
RAB10, DHRS7, VAMP3, EPRS1, TFRC, RPL7, FAM162A, MLF2, SKP1, ATP1A1, COX17, XPO1, NUP205, DPM1, OSBPL8, PPP2CB, TMEM109, NDUFAF4, VAT1, IARS1, ATP5PB, TMX1, TTC1, GCN1, ARL8A,
TXN, SNRPF, RPS28, EIF2S1, SLC25A6, TUBB4B, ELOB, CHCHD6, EIF4A1, GID8, RPL19, RAB14, ATP5MF, RPS3A, CYB5R3, SLC25A12, RCN2, RAB7A, ATP5PO, FANCD2, RPS27, PTRH2, HACD3, RAB1B, DNAJA4,
RPSA, NDUFS7, RPL35, XPO5, DNAJA1, ATP2A2, NDUFA5, TMEM33, CCT7, ATP5MK, PARP1, DHCR7, GTF3C5, HNRNPK, RAB11A, AFG3L2, RPS6, VAPA, NDUFS3, HADHA, SDHA, UBE2C, ACTB, RPL8, MAIP1,
TMED2, ATP5MG, SEC61A1, ATXN10, BZW1, VDAC2, DAD1, LETM1, MLLT11, RBBP4, HSPBP1, SCO2, FANCI, SACM1L, RPL23A, RPL26, STAT3, SLC25A1, TUBB3, ACOT8, SSR3, CLTA, GNB3, LMAN1, SPTLC1,
SLC37A4, EEF2, RPL18, RPL13, YWHAE, RPL6, UBC, IRAK1, ATP5PD, NUCLEOLIN, MARS1, CCDC85C, SEC22B, HSP90AB1, COX5A, RPL15, MAD2L1, CPT2, SLC25A11, MMS19, VDAC1, SLC25A5, NDUFA13, ZMPSTE24, PHGDH,
RPL23, DHRS7B, SLC25A4, PCYOX1, ST13, PSMD6, HM13, UQCRC2, PSMD2, RPS14, TUBB2A, CLPX, TAGLN2, KPNB1, PCNA, RPL17, RPL12, RUVBL1, ESYT2, ATXN2L, ALYREF, LAMP1, ATP5PF, SRSF2, SEC61B,
NDUFAF3, TIMM23, RPN1, TIMM50, CLPP, TIMM10, TNS2, ATP5F1A, HNRNPDL, STUB1, COX4I1, CLPB, LAMA5, SLC25A18, HNRNPM, RAD23A, BAX, NDUFA8, PRKDC, CANX, YBX1, EPHX1, COX6C, RPL3, GIGYF1,
SFXN1, RPL36, RAB5C, USP7, RPL4, SLC1A5, CCDC47, DNAJC11, NOMO3, AIFM1, NAP1L1, PABPC1, CYB5B, SCAMP3, RPL29, RPL21, RUVBL2, KRTCAP2, LRPPRC, ZNG1F, SLC25A13, TMEM205, POLR2H, FKBP8, CALM1,
EEF1G, NIPSNAP1, CCT2, STOML2, STAT2, TNPO3, TOMM22, PPP2R5C

Link: http://www.ncbi.nlm.nih.gov/gene/9900
